sublayer 6a of InsCx
Mus musculus, Enrichr library Allen Brain Atlas

Set type: genes expressed above or below the brain average in a brain structure
Resource: http://www.brain-map.org/

Up-regulated or higher (301):
Muc15, Ndfip2, Marchf5, Omg, Moap1, Clspn, C16ORF92, C11ORF57, Smpd1, Sel1l, Arhgap19, B4galt6, Hace1, Gbp5, Fhod3, Efna1, C10ORF90, Tmem97, Sh3gl3, CYP2C9, Cimap1a, Cxxc5, Ttc7, Ccdc116, Atg16l1,
B3galt2, Trim35, Disc1, Lingo3, Cyrib, Kiss1, Or56a3, Atxn7l3b, Slc25a13, Ephb6, Clec7a, Syt8, Klk9, Vps53, Mphosph10, Ndufc2, Actl6b, Tbata, Tax1bp1, Naa25, Dusp3, Cab39, P2rx7, Zmat5, Nt5c,
Ap1g1, Hectd1, Dstn, Abi2, Add1, Wdr4, Sdk1, Rbsn, Htr2a, Slc33a2, Tmeff1, Kremen1, Hes1, Npas4, Galnt14, Cibar1, LTO1, Pdlim5, Frmd8, Tbrg1, Kctd11, Ypel3, Prpf4, Bmp3, Pde7b,
Gtf2h3, Gask1b, Blnk, Zfp366, Dock3, Srr, Lnx1, C6ORF203, Chac1, Polr2k, Abl1, Bpnt1, Gripap1, Entpd1, Ankzf1, Rell1, Slc30a7, Ptgs1, Rock1, Lrriq1, Pou5f2, Arl1, Pak5, Prkag1, Chmp4c,
Mib1, Tmem14a, Prickle1, Tmem64, Mrpl48, Hs3st2, Kcnj6, Psmb10, Zfp687, Ptf1a, Olig3, Raly, Dkk3, Dnmbp, Epn2, Tle4, Tanc2, Rmnd1, Ankra2, Satb2, Plekha2, Gnb4, Kansl2, Clcn1, Lrrc14b,
Lrrc57, Rock2, Zdhhc9, D130043K22Rik, Pik3r1, Rnf24, Mri1, Trim26, Cep250, Asah1, Ap3s1, Fat3, Iqgap2, Serinc2, Lrfn2, Npat, Psmb6, Amigo1, Ppfia3, Ccin, Mrpl27, Ece1, Col19a1, Ppid, Gng12,
Psme4, Hddc3, Ahrr, Fam110c, Pof1b, Slx4, Rps20, Myl4, Gdf1, Arfgef1, ZNF226, Aasdhppt, Npdc1, Vps72, Rarb, Bcas2, Mrpl44, Plekhm1, Dolpp1, Trappc2l, Far1, Chmp1a, Mtpn, Aco1, Mrpl4,
Fcer2a, Chsy3, Otos, Bnip3, Ei24, Pfdn2, Cyp17a1, Urgcp, Mocs2, Rhag, Clk2, Slitrk5, Ap2a2, Ropn1l, Irf5, Phyh, S100a5, Myrip, Cpt1c, Krt80, Fasn, Fli1, Grm3, Pcdha12, Psip1,
Spire1, Cacnb4, Stim2, Khdrbs3, Actn4, Igsf21, Pir, Ddost, Akap6, Dpp9, Sfxn3, Tbc1d24, Pou2f2, Smap1, Tpd52, Csnk2a1, Inppl1, Chst9, Gfra2, Cyba, Ppme1, Dhx34, Ppp1ca, Slc35f3, Ier3,
Vps8, Actr10, Inf2, Cacnb3, CCL21, Ralbp1, Adam10, Pon3, C9ORF3, Tnr, Cask, Ndst1, Nanos2, Acap3, Flrt1, Ubxn6, Wnt11, Ppp6r1, Cacnb1, Abcf1, Sptlc3, Dok5, Fbxl3, 4833439L19Rik, Ppp1r35,
Ide, Ino80, Hdlbp, Eipr1, Cdipt, Nphs1, Rgs11, Gpd2, Rab26, Oprk1, Npepl1, B3gnt2, Hgs, Rnf130, Thra, Wnt10a, Dkk2, Adad1, Sdk2, Mpp1, Rusc2, Zc3h6, Ptpru, Evi2b, Cwh43,
Arid3b, Kat2a, Mmp17, Smyd3, Arhgap25, ZNF565, Rapgef1, Psmd7, Slc35b4, Gas2l3, Vmp1, Kdm2a, Eloc, Syt12, Cops8, Mrpl38, Fam120c, Acbd6, CCL13, Setd5, Exoc8, Nptx1, Ssbp3, Fer, Pdia5,
Sgtb

Down-regulated or lower (300):
Rptn, Slc18a2, Grb10, Atp13a4, Ssbp1, Stx18, CYP3A7, Sft2d2, Itga2, Trp53i13, Slfnl1, Tdrd1, Wwtr1, Kif6, Actr5, Eml3, Serping1, Junb, Fgd6, Vav1, Dtna, Lrr1, Tec, Pcca, Igsf10,
C16ORF13, P2rx6, Pigt, Tst, Mtm1, Or4n5, Zfp423, Myo15a, Snx4, Slc38a4, Lcn12, Birc5, Poc1b, Odf2l, Carmil3, Fbxl4, Cachd1, Clptm1l, Odf1, Pla2g7, Pigh, Actn2, Tekt1, Nr2e3, Ankfn1,
Prrg4, Spink8, C22ORF23, Msx1, Ppp2r2b, Lamtor2, Heatr6, OR1I1, Amigo2, Mcm2, Prss42, Taok2, Tmem14c, Slc24a4, Stat4, Sil1, Cp, Pcdhb1, Pcsk4, Selenov, Prkab1, Masp2, Ncf4, Or14j1, Sntb1,
Agtrap, Kcp, Lmx1b, Mlc1, Izumo3, Dppa4, Fgb, Rnaseh1, C3ORF52, Pgghg, Acbd7, N4bp2, Umodl1, Gmps, Mfng, Pik3ap1, Jarid2, Sdc4, Cdc45, Tspan6, Upp1, Zfp182, Tmprss12, Pkp2, Sp1,
C1ql2, Slc17a2, Dscc1, Hyal1, Slc2a4, Igf2, Cubn, Spint2, Mapk15, Zc3hav1, Id1, Il17rc, Shd, Tbc1d25, Cfl2, Trim38, Creb3l1, Vpreb3, Hoxb6, Castor1, Tafa4, Adpgk, Iqcf1, Rgs3, Pts,
Il27ra, Rcan3, Sh2d1b1, Tespa1, Hc, Ptger1, Clic6, Zbtb41, Gli3, Mogat1, C19ORF38, Tex11, Pappa, Pkd2l1, Arid3a, Ehhadh, Ghr, Sytl3, D2hgdh, Aldh9a1, Upk1b, Ppih, Tmem106c, Atp7a, Klc4,
Rhpn1, Ano2, Mettl21a, Ttc38, Sell, Ahcyl2, Rbpms2, Ccnd3, Csrp2, Maoa, Pou2f1, Cd320, Ctrc, Htr6, Ucp2, Pabpc5, Kif15, Leo1, Dpysl3, Fancc, Limk1, Spdya, Crygn, Cdc7, Pdcd1lg2,
Dpyd, Slc13a3, Hoxb13, Pigl, Ikzf2, Elf2, Zfp879, Knl1, Unc13c, Snx22, Chpt1, Gp6, Ccdc180, Treml2, Irag1, Limd1, Ankrd6, Vwce, Pla2g12a, Mageh1, Zfp263, Wwp2, Atp11a, Cln6, Sparc,
Clrn3, Glp1r, Gpx7, Tspan8, Ttc4, Slc34a3, Vrk2, Mmp15, Clcc1, Tnfrsf13c, Sall3, Tmx1, Tmem45b, Krt81, Rec8, Orai1, Cct6b, Slc17a6, Tcea1, Cgnl1, Ninl, Gnat1, Fbxl13, Elof1, Cd83,
LOC730159, Rpusd4, Stat3, Baiap3, Rgr, Pbxip1, B3gnt5, Dis3, Hormad1, Cd200r1, C2, Pde1c, Mfsd6l, Pank2, Zxdc, ZNF627, Pdcl2, Cabp4, Pla2g1b, Has2, Pafah1b3, Vat1l, Mrgpre, Surf6, Pde6c,
Pnck, Il17rb, Cldn4, Prrx2, Nfkbid, Umod, Hipk4, Gpr183, Ccdc27, Vegfd, Gkap1, Trpm3, Ifi35, APOBEC3B, Hectd3, Med7, Il4, Eci1, Fam170b, Slc15a3, Zyg11a, Hdc, Vsig10, Gast, Tube1,
Fcf1, Cnot6, Cblif, Zfp521, C1ORF228, Atf3, Lhx4, Rab39a, Tmigd1, Nfyc, Chtf18, Notch2, Mmp7, Aqp4, Acacb, Naga, Slc26a5, Cpt1a, Sec31b, Cd69, Rsu1, Plcd1, Anxa2, Smoc1, Apool
